Organism: Homo sapiens
Source: Probes & Drugs

Targets (7):
- CHRM1 (cholinergic receptor muscarinic 1): biochemical pActivity 7.55
- CHRM2 (cholinergic receptor muscarinic 2): biochemical pActivity 7.55
- CHRM3 (cholinergic receptor muscarinic 3): biochemical pActivity 7.55
- CHRM4 (cholinergic receptor muscarinic 4): biochemical pActivity 7.55
- CHRM5 (cholinergic receptor muscarinic 5): biochemical pActivity 7.55
- CHRNA4 (cholinergic receptor nicotinic alpha 4 subunit): biochemical pActivity 5.52
- CHRNB2 (cholinergic receptor nicotinic beta 2 subunit): biochemical pActivity 5.52

Compound: PD183578
